# nuclear type mitochondrial complex I deficiency 12

Organism: Caenorhabditis elegans
Source: Alliance of Genome Resources disease annotations
Evidence codes: IEA electronic annotation

A nuclear type mitochondrial complex I deficiency that has material basis in hemizygous mutation in the NDUFA1 gene on chromosome Xq24.

Associated genes (1):
- ndua-1 (NADH dehydrogenase): implicated via orthology, IEA based on NDUFA1 (Hsa)

Identifier: DOID:0112099
Synonyms: MC1DN12
Parent terms: is a X-linked recessive disease; is a nuclear type mitochondrial complex I deficiency
